# CEP57

Organism: Homo sapiens
Source: Harmonizome dataset Pathway Commons Protein-Protein Interactions
Set type: interacting protein
Association: protein-protein associations from low-throughput or high-throughput protein-protein interaction data
Measurement: association by data aggregation

centrosomal protein 57kDa. This gene encodes a cytoplasmic protein called Translokin. This protein localizes to the centrosome and has a function in microtubular stabilization. The N-terminal half of this protein is required for its centrosome localization and for its multimerization, and the C-terminal half is required for nucleating, bundling and anchoring microtubules to the centrosomes. This protein specifically interacts with fibroblast growth factor 2 (FGF2), sorting nexin 6, Ran-binding protein M and the kinesins KIF3A and KIF3B, and thus mediates the nuclear translocation and mitogenic activity of the FGF2. It also interacts with cyclin D1 and controls nucleocytoplasmic distribution of the cyclin D1 in quiescent cells. This protein is crucial for maintaining correct chromosomal number during cell division. Mutations in this gene cause mosaic variegated aneuploidy syndrome, a rare autosomal recessive disorder. Multiple alternatively spliced transcript variants encoding different isoforms have been identified. [provided by RefSeq, Aug 2011] (NCBI Entrez Gene Database, 9702)

Genes (164):
GRWD1, PLAA, FBLN5, DDX41, ATP5PO, RPL11, AJUBA, CEACAM1, ATAD3B, MYL6B, RPS3A, CDK11A, APP, SKP1, YWHAE, CHP1, USP9X, HSPA2, TRMT10C, RPS3, PPP1R13L, MSN, PML, UBR4, USP47,
HSPB1, RPL30, ACTA1, SUZ12, UBC, ATP5PD, CSTA, TIMM50, TTN, MMRN1, SMARCC1, MEGF10, CCDC8, DCAF7, IRS4, CEP290, DSC1, H4C6, BDH1, PRPF19, PHKA2, DHX15, GCC1, CDK11B, LRCH3,
LSM3, LYZ, SCAMP3, ETV6, CCDC33, GIMAP5, FTH1, USP7, TUBA4A, DDX19A, RPS25, TRIM27, FBXW11, HSPA5, CPSF1, ZMYM3, RPS14, CIAO2B, SRRM2, LY6G5B, RPS7, RPLP2, ICAM2, EDC4, PTGES3,
CLTCL1, HDAC6, UIMC1, ELAVL1, SF3A1, HNRNPA2B1, CEP170, HNRNPU, IPO9, MRPL40, RPS11, CPVL, ATP5PB, MCM7, S100A13, MRPS23, RTN4, CSNK2A1, PRKDC, ATP5F1C, SPTAN1, HSPA1B, FABP5, RPS16, RPL23,
GIGYF2, HADHB, ABR, MYC, RPL38, IQGAP1, FTL, RNF213, SEC16A, MRPS7, HADHA, RALBP1, RPS23, CPNE7, ACIN1, ZNF385A, DDB1, BCL11B, NCAPD3, RPS18, RPS4X, HSPA9, IQCB1, MARK2, SLIRP,
ATP5F1D, HSPA1L, UBB, CUL1, PUF60, LRPPRC, TBC1D4, HRNR, RPS17, HNF4A, NUP50, CERS2, RTN3, ATXN10, POLR2H, MRPS11, PRRC2C, KDM1A, DNAJA1, SSBP1, HSP90AA1, MOGS, SUPT6H, PIP4P1, FGF2,
EEF1A2, ATP5F1B, AURKA, RPL22, ATAD3A, ATP5PF, RPS15A, TBC1D15, HNRNPUL2, HINT3, PHKA1, MRPL49, CYB5R1, SLC25A10

Link: http://www.ncbi.nlm.nih.gov/gene/9702
